Phenotype: abolished protein phosphorylation during cellular response to methyl methanesulfonate
Species: Schizosaccharomyces pombe
Database: PomBase single-locus phenotype annotations
Description: A cellular process phenotype observed in the vegetative growth phase of the life cycle in which the phosphorylation of one or more specific proteins, or of specific protein sites, does not occur during a cellular response to methyl methanesulfonate.
Identifier: FYPO:0004660
Synonyms: abolished protein phosphorylation during cellular response to methyl methanesulfonate during vegetative growth; abolished protein phosphorylation during cellular response to methyl methanesulphonate; abolished protein phosphorylation during cellular response to MMS; protein phosphorylation abolished during cellular response to methyl methanesulfonate
Parent terms: is a abolished protein phosphorylation during vegetative growth

Genes whose perturbation gives this phenotype (3):
- hsk1 (Dbf4(Dfp1)-dependent protein kinase Hsk1): hsk1-89 (amino_acid_mutation, Not assayed or wild type, Western blot assay) PMID:34608864
- hst4 (histone deacetylase, Sirtuin family, NAD-dependent Hst4): hst4-4SA (amino_acid_mutation, Not assayed or wild type, Western blot assay) PMID:34608864
- wis1 (mitogen-activated protein kinase kinase Wis1): wis1delta (deletion, Western blot assay) PMID:9154834
